Phenotype: muscle cell of abdominal 7 ventral oblique muscle 3
Species: Drosophila melanogaster
Database: FlyBase phenotype annotations (phenotypic class, or the anatomical structure affected)
Description: Any muscle cell (FBbt:00005074) that is part of some abdominal 7 ventral oblique muscle 3 (FBbt:00058732).
Identifier: FBbt:00000929
Synonyms: A7 VO3 cell
Parent terms: is a muscle cell of A1-7 ventral oblique muscle 3; is a abdominal 7 ventral oblique muscle cell; part of abdominal 7 ventral oblique muscle 3

Genes whose perturbation gives this phenotype (1):
- insc (inscuteable): insc<3> PMID:7615665
